Organism: Homo sapiens
Source: Harmonizome dataset Pathway Commons Protein-Protein Interactions
Set type: interacting protein
Association: protein-protein associations from low-throughput or high-throughput protein-protein interaction data
Measurement: association by data aggregation

Genes (139):
- ABLIM1 (actin binding LIM protein 1)
- AGAP3 (ArfGAP with GTPase domain, ankyrin repeat and PH domain 3)
- AMPD2 (adenosine monophosphate deaminase 2)
- ARAF (A-Raf proto-oncogene, serine/threonine kinase)
- ARHGEF2 (Rho/Rac guanine nucleotide exchange factor 2)
- BAD (BCL2 associated agonist of cell death)
- BAIAP2 (BAR/IMD domain containing adaptor protein 2)
- BLTP3B (bridge-like lipid transfer protein family member 3B)
- BRAF (B-Raf proto-oncogene, serine/threonine kinase)
- CAMKK1 (calcium/calmodulin dependent protein kinase kinase 1)
- CBL (Cbl proto-oncogene)
- CCDC6 (coiled-coil domain containing 6)
- CDC25C (cell division cycle 25C)
- CDC42EP1 (CDC42 effector protein 1)
- CDK16 (cyclin dependent kinase 16)
- CDK17 (cyclin dependent kinase 17)
- CDK18 (cyclin dependent kinase 18)
- CEP170 (centrosomal protein 170)
- CEP170B (centrosomal protein 170B)
- CLASP1 (cytoplasmic linker associated protein 1)
- CLASP2 (cytoplasmic linker associated protein 2)
- CRTC2 (CREB regulated transcription coactivator 2)
- CRTC3 (CREB regulated transcription coactivator 3)
- CYFIP2 (cytoplasmic FMR1 interacting protein 2)
- CYLD (CYLD lysine 63 deubiquitinase)
- DDX6 (DEAD-box helicase 6)
- DENND1A (DENN domain containing 1A)
- DENND4A (DENN domain containing 4A)
- DENND4C (DENN domain containing 4C)
- DMTN (dematin actin binding protein)
- DOCK11 (dedicator of cytokinesis 11)
- EDC3 (enhancer of mRNA decapping 3)
- EIF4E2 (eukaryotic translation initiation factor 4E family member 2)
- EPB41L3 (erythrocyte membrane protein band 4.1 like 3)
- EXO1 (exonuclease 1)
- FOXO3 (forkhead box O3)
- GAPVD1 (GTPase activating protein and VPS9 domains 1)
- GIGYF1 (GRB10 interacting GYF protein 1)
- GIGYF2 (GRB10 interacting GYF protein 2)
- GRIP1 (glutamate receptor interacting protein 1)
- HDAC4 (histone deacetylase 4)
- HDAC5 (histone deacetylase 5)
- HDAC7 (histone deacetylase 7)
- HGS (hepatocyte growth factor-regulated tyrosine kinase substrate)
- IRS2 (insulin receptor substrate 2)
- IRS4 (insulin receptor substrate 4)
- KIAA0930 (KIAA0930)
- KIAA1671 (KIAA1671)
- KIF1B (kinesin family member 1B)
- KIF1C (kinesin family member 1C)
- KLC2 (kinesin light chain 2)
- KLC4 (kinesin light chain 4)
- KSR1 (kinase suppressor of ras 1)
- LARP1 (La ribonucleoprotein 1, translational regulator)
- LIMA1 (LIM domain and actin binding 1)
- LMO7 (LIM domain 7)
- LUZP1 (leucine zipper protein 1)
- MAP2K1 (mitogen-activated protein kinase kinase 1)
- MAP2K2 (mitogen-activated protein kinase kinase 2)
- MAP3K2 (mitogen-activated protein kinase kinase kinase 2)
- MARK1 (microtubule affinity regulating kinase 1)
- MARK2 (microtubule affinity regulating kinase 2)
- MARK3 (microtubule affinity regulating kinase 3)
- MAST2 (microtubule associated serine/threonine kinase 2)
- MTMR12 (myotubularin related protein 12)
- MTREX (Mtr4 exosome RNA helicase)
- NADK (NAD kinase)
- NAV1 (neuron navigator 1)
- NCKAP1 (NCK associated protein 1)
- NCKIPSD (NCK interacting protein with SH3 domain)
- NELFA (negative elongation factor complex member A)
- NELFB (negative elongation factor complex member B)
- NF1 (neurofibromin 1)
- NRF1 (nuclear respiratory factor 1)
- PAK4 (p21 (RAC1) activated kinase 4)
- PARP8 (poly(ADP-ribose) polymerase family member 8)
- PFKFB2 (6-phosphofructo-2-kinase/fructose-2,6-biphosphatase 2)
- PHLDB2 (pleckstrin homology like domain family B member 2)
- PI4KB (phosphatidylinositol 4-kinase beta)
- PIK3C2A (phosphatidylinositol-4-phosphate 3-kinase catalytic subunit type 2 alpha)
- PKP2 (plakophilin 2)
- PLEKHA5 (pleckstrin homology domain containing A5)
- PLEKHA7 (pleckstrin homology domain containing A7)
- PPFIA1 (PPFI scaffold protein A1)
- PPFIBP1 (PPFIB scaffold protein 1)
- PPM1H (protein phosphatase, Mg2+/Mn2+ dependent 1H)
- PPP2R5D (protein phosphatase 2 regulatory subunit B'delta)
- PTPN13 (protein tyrosine phosphatase non-receptor type 13)
- PTPN14 (protein tyrosine phosphatase non-receptor type 14)
- PUM1 (pumilio RNA binding family member 1)
- R3HDM1 (R3H domain containing 1)
- R3HDM2 (R3H domain containing 2)
- RAB11FIP1 (RAB11 family interacting protein 1)
- RAB11FIP2 (RAB11 family interacting protein 2)
- RAF1 (Raf-1 proto-oncogene, serine/threonine kinase)
- RALGPS2 (Ral GEF with PH domain and SH3 binding motif 2)
- RAPGEF6 (Rap guanine nucleotide exchange factor 6)
- RASAL2 (RAS protein activator like 2)
- REEP4 (receptor accessory protein 4)
- RICTOR (RPTOR independent companion of MTOR complex 2)
- RTKN (rhotekin)
- SACK1B (scaffolding CK1 anchoring protein B)
- SAMD4A (sterile alpha motif domain containing 4A)
- SAMD4B (sterile alpha motif domain containing 4B)
- SH3PXD2A (SH3 and PX domains 2A)
- SH3RF1 (SH3 domain containing ring finger 1)
- SH3RF3 (SH3 domain containing ring finger 3)
- SHKBP1 (SH3KBP1 binding protein 1)
- SHROOM3 (shroom family member 3)
- SIPA1L3 (signal induced proliferation associated 1 like 3)
- SORBS1 (sorbin and SH3 domain containing 1)
- SORBS2 (sorbin and SH3 domain containing 2)
- SRGAP2 (SLIT-ROBO Rho GTPase activating protein 2)
- STAM (signal transducing adaptor molecule)
- STK3 (serine/threonine kinase 3)
- TANC2 (tetratricopeptide repeat, ankyrin repeat and coiled-coil containing 2)
- TBC1D1 (TBC1 domain family member 1)
- TBC1D22A (TBC1 domain family member 22A)
- TBC1D22B (TBC1 domain family member 22B)
- TBC1D4 (TBC1 domain family member 4)
- TBC1D5 (TBC1 domain family member 5)
- TP53BP2 (tumor protein p53 binding protein 2)
- TPD52L1 (TPD52 like 1)
- TRIM32 (tripartite motif containing 32)
- TSC2 (TSC complex subunit 2)
- TTC28 (tetratricopeptide repeat domain 28)
- USP54 (ubiquitin specific peptidase 54)
- USP8 (ubiquitin specific peptidase 8)
- VIPAS39 (VPS33B interacting protein, apical-basolateral polarity regulator, spe-39 homolog)
- VPS33B (VPS33B late endosome and lysosome associated)
- WNK1 (WNK lysine deficient protein kinase 1)
- YWHAB (tyrosine 3-monooxygenase/tryptophan 5-monooxygenase activation protein beta)
- YWHAE (tyrosine 3-monooxygenase/tryptophan 5-monooxygenase activation protein epsilon)
- YWHAG (tyrosine 3-monooxygenase/tryptophan 5-monooxygenase activation protein gamma)
- YWHAH (tyrosine 3-monooxygenase/tryptophan 5-monooxygenase activation protein eta)
- YWHAQ (tyrosine 3-monooxygenase/tryptophan 5-monooxygenase activation protein theta)
- YWHAZ (tyrosine 3-monooxygenase/tryptophan 5-monooxygenase activation protein zeta)
- ZCCHC8 (zinc finger CCHC-type containing 8)
- ZFP36L2 (ZFP36 like 2 zinc finger CCCH-type)

Set: KIAA0355
KIAA0355.  (NCBI Entrez Gene Database, 9710)
Link: http://www.ncbi.nlm.nih.gov/gene/9710
